# Fondaparinux Action Pathway

Organism: Homo sapiens
Source: SMPDB, Enrichment Map gene sets

Genes (21):
- F2 (coagulation factor II, thrombin)
- FGB (fibrinogen beta chain)
- F3 (coagulation factor III, tissue factor)
- F8 (coagulation factor VIII)
- F9 (coagulation factor IX)
- VKORC1 (vitamin K epoxide reductase complex subunit 1)
- GGCX (gamma-glutamyl carboxylase)
- PLAT (plasminogen activator, tissue type)
- F13A1 (coagulation factor XIII A chain)
- F10 (coagulation factor X)
- F7 (coagulation factor VII)
- COL1A1 (collagen type I alpha 1 chain)
- F11 (coagulation factor XI)
- PLG (plasminogen)
- F13B (coagulation factor XIII B chain)
- F5 (coagulation factor V)
- FGG (fibrinogen gamma chain)
- FGA (fibrinogen alpha chain)
- SERPINC1 (serpin family C member 1)
- KLKB1 (kallikrein B1)
- F12 (coagulation factor XII)

Identifier: SMP0000273
